NFYC (nuclear transcription factor Y subunit gamma) (part 2 of 3)
Homo sapiens, TFLink, small- and large-scale evidence

Targets, continued:
FAABTP, YAF2, PCBP4, DNAJC1, ANAPC11, L3MBTL1, YME1L1, THAP6, ZNF195, CDK2, MMP11, ZBTB7A, KCNJ10, EIF3F, GNA12, ELL3, OXA1L, RAB5B, PET117, MTARC1, CNOT8, COMMD6, USF3, TM9SF4, ZSCAN31,
DYNLRB2, NAA35, MIB1, HNF1A, APOB, CARD10, SACK1D, MAP2K2, STIM2, TARS2, RNF115, XYLT2, ZNF253, ZNF146, CDC26, AP1G1, SNRPB2, NDUFB3, TMEM106C, MORN1, RORB, CS, VCP, PPIL1, PDE7A,
GPX3, LGALS1, DECR2, KANSL1L, BTN3A1, SENP3, HES4, PURG, KLF13, ROR2, RIOK3, NUMA1, CYP2U1, ERMP1, GSKIP, DCAF7, NUP85, INCENP, SREK1IP1, MACIR, HMX2, CCDC51, DDX55, PQBP1, CC2D1B,
GDPGP1, SYDE1, MRPL50, H2AC6, TTC16, SKA3, MSH5, GYS1, ZNF446, CUEDC2, SYNGAP1, ADAT2, INAFM1, ZNF134, DLL1, CIAO2A, SESN3, CCNB1IP1, GRPEL2, ARHGAP11A, UBXN11, INHBE, KCNH6, MIIP, NUP98,
TNFRSF10D, PRR23B, PAAT, BRCA1, ASL, CWC27, HMCES, SLC8B1, CCNG1, SOCS6, THAP4, NRP1, ALDH1L1, OXCT1, PPM1B, CLDN1, MPV17, RBMXL1, KIF3A, TAF6, RNF187, DHRS7B, HDGF, DYNC1I2, VPS11,
TMSB10, SCAND1, GOSR2, COXFA4, SDHAF1, PIM1, ZNF225, YBX1, TMED9, TXNL4B, UBE2B, FOXN2, CCDC32, CDK4, PRKRIP1, RAD51AP1, PIGO, KDM1A, CFAP206, ZSCAN30, MAST3, CDK8, TOB1, DCAF11, NR4A2,
NPW, ZNF285, GNAI3, SOX2, ARMC6, RBBP9, NKPD1, RAPGEF6, EPHA7, PTCH1, GPATCH4, FGFR1OP2, TMEM131, SPG7, ERBIN, ADGRD1, HMGCR, DZANK1, GPR180, PRPF4, GRB2, BDP1, KHDRBS2, SRRM3, CKAP2,
NUP62CL, PHF3, AIP, FAM120AOS, AGPS, AP3M2, VEZT, ABCF2, POLG2, MRPS35, ATG2A, HIGD1A, FBXW9, USP28, ARMC9, ZNF654, PGBD5, SIRAL2, NUBPL, MAOA, STK25, B2M, DNAJC30, RAB3A, MMS22L,
DEPTOR, EIF1, H2AC25, SOX18, TCAIM, DFFA, OGFOD2, RRM1, LRCH3, DHFR, IL10RA, TINAGL1, SLC15A4, DCAF15, PHC2, SLC38A1, FAN1, LDHD, POT1, DEPDC1, SCARB2, CHRAC1, CYP2R1, RPS7, ZNF605,
FGFR1, RPL21, MIS12, PHETA1, AJUBA, PODXL2, ZNF678, SLC16A1, PEX7, RUVBL1, ZNF2, HOXC6, PSMC3IP, C15orf61, SIX5, NOL11, ZNF789, PRKCI, TWF1, ZNF572, ARHGEF7, MON1B, COX8A, PPP2R5D, SORD,
EIF4E2, SPIDR, SYTL2, ZNF624, UGDH, PSMA1, SON, KCTD2, PSMB9, AHSA1, CREB1, PLAA, ATG9A, ZNF267, CABIN1, LMOD1, DDIT4, PARS2, OAZ1, METTL9, GPN3, SLC4A1AP, POLE2, LARP4, ZNF211,
GTF2I, MRPL12, MIGA2, RTN2, SPHK1, ACP1, NUP88, ZNF580, TMEM9, ZNF557, ACE, SDAD1, USP22, LONRF3, ASF1B, PKP2, CNN2, WDR46, SQLE, ZNF579, PHAX, SF3B6, NGLY1, FIRRM, FAM20B,
AGPAT5, PABIR2, TMEM38A, MTERF3, ZNF165, WASF3, SGO1, ZNF444, ENO1, PCP4L1, ENDOV, ATN1, CDK12, OAT, CLK2, TRMT2A, FADS1, AKR1C2, GLS2, RPIA, SUB1, UNC50, RPL10, TMEM182, LZTFL1,
BAD, LRRC14, TSEN54, PROX1, FBXO11, GET3, TNS2, TMEM126A, METTL14, BAG5, GMCL1, NAT10, MTREX, ZNF429, ZKSCAN3, METTL23, DNA2, STXBP1, PITRM1, TM2D1, UNC13B, MCM4, RARS1, KHK, SERTAD3,
TACC3, CCNK, RAD9A, CRKL, ETS2, DDX56, LMBR1L, PIP4P2, SERPINB5, RBM39, PHAF1, HSPE1-MOB4, ENOX2, ATF3, FANCD2, OSCAR, ZNF280B, ATP5F1E, UBA2, ODAD3, PPP1R37, ASAP3, SLC35E2A, NOL6, ZSCAN32,
ZFP91-CNTF, DYNLL2, ANAPC15, TMEM183A, ZNF775, BAX, KRT8, BTN3A3, MFAP3, TRIM26, ZNF514, ENOSF1, RTKN2, ATP6AP2, AAAS, SNX3, ZRANB2, C19orf44, ELL2, WDR3, CNGA1, ARK2N, TMEM120A, PTPN6, UBR7,
ZNF708, AMMECR1L, RTN4IP1, STPG4, H1-5, ARHGAP26, FN1, OTUD6B, BTBD8, TAF1C, MBNL1, RHOG, CCDC144NL, NSUN3, CEP350, UBOX5, CDC42SE1, RIOX1, MOV10L1, CRB3, MICAL2, H1-2, SRSF3, MIPEP, SLC16A5,
IL23A, SLC27A5, PRRT2, PPIL4, ETHE1, GPR21, CHKA, STK38L, NIBAN3, COPG1, AMZ2, YIPF2, SMAGP, ABL2, MAP3K13, UBAP2, PEX3, PLK1, CDK5RAP3, TTLL9, EXOC6B, DHX57, SLC39A7, DDX49, TPK1,
NIM1K, ZBTB17, TMEM79, FAM76A, ABT1, KAT6A, YBX2, MARCKS, SLC7A7, NLK, PSRC1, CLTC, GEN1, CFB, MED1, ZKSCAN4, C20orf96, IL6ST, ASPM, CISD1, MED31, DSTN, ZCCHC7, STX6, DNAAF3,
ELAVL1, ZBTB21, EIF4A1, PSMD1, MPDZ, CEP120, EXOSC7, PMF1, NDUFS7, RNF186, MXD3, MCU, GGCX, RPL29, ORC5, CAPZB, KIF14, PHLDB2, BBS5, PSMB1, ATAD5, TMEM161B, ASB3, PPP1R8, SEC11C,
CFAP210, RNF6, SPCS3, ALCAM, CDC45, RANBP10, ZNF205, EEF1AKMT1, GSTA4, LYPLA1, SMIM24, PRDX4, METTL1, CISD2, KDM6B, CREB3L3, ARL6IP4, MPDU1, UBAP1, JMJD1C, ATP6V1D, ZNF226, RPL10A, TUFT1, UIMC1,
RPS6KA2, ECH1, UBE4A, PRPF19, TBC1D5, CHAC1, TCEA1, MIS18BP1, LAMTOR5, IMP3, SMOC1, NICN1, ARG2, CFAP418, CEP95, VPS37A, PGBD1, PLCL1, HNRNPH2, LRRC8A, SLC38A10, MED23, SLC25A19, TRAPPC14, COPS8,
MBOAT7, GOLT1B, E2F1, ZNF219, APOC3, SHB, KIF4A, SLC2A6, PRKN, ZNF136, POGLUT2, LRRC20, SREBF1, LEMD2, TRMT1L, NEK4, PLIN4, FARP2, IL11, CCNT2, SIX4, NUP62, POLH, EARS2, RAB8A,
RASGEF1C, NDUFA10, MSMO1, CDC42BPB, HNRNPD, EBP, PGRMC1, SMIM26, FOXP2, SOCS7, NF2, ACVR1, CD74, RFXANK, DENND2C, PLD6, NEMF, S100A1, E2F3, CDK16, SMARCAL1, TBX18, AKAP11, C2orf68, COA8,
CALU, ELP3, ATP5MF-PTCD1, SS18, WASF2, COQ10A, AARS1, IRS2, ZMAT1, ANKRD46, L3HYPDH, CAGE1, TRIM46, SLC25A12, IVD, TTC14, PRELID1, PSMD14, PET100, PFAS, GMNC, LLGL1, TNFRSF10C, BUB3, IMMP1L,
HMG20B, TNS1, HSPB6, COX6C, SPATA2L, MAP3K7, MCEE, SDHAF3, CHEK2, LCMT2, HNF4A, MAPK8, RSU1, POLDIP2, ZNF862, DEK, DYNLRB1, XXYLT1, PMM1, ZNF430, TGIF1, MTERF4, NKTR, ESYT3, GSDMA,
RNMT, GNE, RAD18, SRP9, SAR1B, PIGH, DNAAF5, CORO1C, ZBTB32, CEP57L1, PRMT2IP, GGPS1, SHC4, R3HCC1L, CDKN1A, ETFRF1, PCGF5, DHX58, SLC39A8, CFAP161, TYW3, DNAJC25-GNG10, CSNK1A1, SGSM2, ZBTB37,
MAPRE1, MRPL3, BAP18, ARFGAP1, GFPT2, SPRY2, STIP1, HACD2, SNRPA, CHKB-CPT1B, RUSC2, PRORP, NFE2L1, C1orf226, FKBP14, PLS1, CD40, GPS2, NIPAL3, PELP1, DDX5, MOGS, TASP1, SLC25A51, POU5F1,
SLC30A7, ZNF44, NPHP3, PLPP1, NCEH1, TTLL5, MVD, VGLL4, PTP4A1, SUPT20H, PNP, RILP, ACTR3C, ZNF304, RNF113A, NPC1L1, USP5, CPSF4, POU6F1, APTX, RABEP2, TOP2A, GATA2, FAAH, OARD1,
G6PD, ITGB3BP, MTHFD2, TRIOBP, CLN8, KYAT1, TOE1, ADAM9, EDEM2, ZNF774, AKR1E2, ELMOD3, RB1, KLHL28, HLX, TVP23C, HOXB9, TBPL1, ETFBKMT, ZNF571, HSPE1, AAMP, SRSF5, KIFC1, DXO,
MIGA1, BCL2L1, HMGA1, ATPAF2, CYB5R4, FASTKD2, PPIG, MOSPD3, TIPIN, TYW1, CCDC86, SIPA1L1, THAP12, MDP1, BAG4, CCNB1, SAFB2, GRK6, RAD9B, SNAPC1, MED30, NANS, PDE4C, TICAM2, PYCR1,
HPCAL4, PPP5C, CROT, PSMA5, TXNL1, COPS3, ZNF830, HMX1, MTMR12, SLC39A4, ITGB5, SNRPD3, OAZ3, NAGLU, HES6, ZFP64, FANCI, ABTB3, DPY30, CDC40, STYK1, ARG1, ZNF821, TBC1D15, NHSL1,
COMMD9, MTAP, MYO5C, RHOT2, PEX14, LINC03040, COX14, TPBG, HSPA2, FAM110A, TP53BP1, TBC1D8, GLT8D1, SMAD6, FAF2, RNF122, TBK1, CENPX, LIG3, TAP1, MCM3, ZNF354A, DMAC2, ALKBH1, ARHGEF18,
RDH13, MRPL16, FAM110C, S100PBP, ZBTB7C, HMGN1, NOL3, CDPF1, HIP1, ARNT, PIBF1, GPI, PIGP, TUBA4A, PDZD7, RYBP, HNRNPUL2, COX6A1, TMEM14C, NEBL, TMED4, ZDHHC16, HLA-DMB, PSMB5, SF3A1,
HSPH1, DMRT2, MARCHF2, ECI1, TPRN, ZNF625, CAMTA1, AP1AR, ELP5, HMMR, UBQLN1, UGT2B10, SP140L, GOLGB1, TPX2, TRIM37, GLI1, CFAP52, RAPGEFL1, NDUFB6, SCAI, NEDD4, ESCO2, STX4, HINFP,
CDK7, ZNF3, TREX1, UTP14A, KDM4A, CNOT4, KMT2A, LRRC8B, CD320, ALG10, NOP9, SMYD5, RIF1, SECISBP2, SDHB, DNAJC21, HIF1A, SIKE1, ELP1, LAMA3, BTAF1, BAZ2A, RABL3, TRPT1, TBC1D2,
PRDM1, WDR54, RUNDC3B, MLX, TM9SF3, MAP3K9, EIF4B, IPO8, DCAF8, ABHD13, CCDC117, FANCB, TEFM, MACO1, CREBRF, RWDD2A, PANK3, SLC35B4, MOB3A, EIF2B4, GINS2, AAGAB, WDR48, ZFP36L2, RAP2B,
DPF3, GLO1, ZNF317, LARS2, SLC35C1, ERRFI1, MTOR, CHMP2B, PPP4R3A, WDR36, THAP9, TRAPPC9, CCDC69, PIEZO2, CHEK1, COX11, AIDA, NUDCD3, H3-3A, PPP1R18, ARL14EP, CLPP, GLOD4, PSMB7, DAD1,
RBSN, FOXM1, ZBTB35, PEDS1-UBE2V1, YTHDC2, ZNF700, LAMTOR3, GGCT, OSER1, CLIC4, RPTOR, NKAIN4, DNAAF8, ATP5MC2, RNF20, FBXL18, C22orf39, WDR82, PIGN, PLEKHA6, STAP2, PPIB, CYB561A3, DCAF17, HOXD1,
RAD1, AGO3, PNPLA8, UTP6, KAT14, C2orf15, PNPLA4, TIAL1, RFFL, IQCH, CCDC66, PPRC1, TCF25, ZNF511, ABITRAM, SLC17A9, CDC5L, TOM1L2, TRA2A, GTF3C3, RPS8, ZNF141, AGL, ZNF214, PTTG1IP,
SERPINI1, RFC5, RNF121, ZMPSTE24, CBR4, PGCKA1, LIN28B, NOL10, CHMP4B, TPT1, PTOV1, BAHCC1, CCDC18, ATP6V1G1, POLR3GL, KRIT1, ZNF449, TEX22, SLBP, BIVM, SLC25A42, ANKRD9, KLF10, ANKIB1, CCT8,
MRPL40, HAAO, AKR1C3, TRIB3, SESN2, ANGEL2, VAX2, VAC14, DDX51, RUVBL2, TMEM87B, VPS25, FDXR, XPOT, TMCO2, AKAP13, POLR1A, SRRM1, CA5B, TAB3, E2F6, FAXDC2, NUP188, NEK10, MARCHF6,
STRBP, SGK3, FBXO9, HLA-DOB, ANKRD36C, STEAP2, FZD7, XTBD1, MEMO1, CNST, KATNBL1, SLC30A5, RAD51C, NET1, SULT2B1, GRHPR, ZNF738, LRG1, SMPD3, USP43, TPH2, MDM2, POLRMT, ZNF232, FBXL12,
PLEKHA8, PGK2, LRRC27, CYP2J2, PMS2, ODAD1, ZNF682, TTI2, G2E3, KLF6, CYRIB, CTSC, WDR13, PTPN4, BNIP3, BRWD3, SLC25A36, TSSK6, METTL16, BCKDK, SIRT6, TERF2IP, CBX5, PPP2R5E, AP1G2,
LRP3, NSD3, MIDN, PSMD4, ZBTB8B, PIAS1, HLA-DRA, LAMTOR4, SLC25A6, YOD1, NT5DC2, DCAF4, TPP2, SLC35F2, RASSF4, RWDD2B, DHCR7, RALGAPB, ZNF17, TFDP1, CHAF1A, ARRB2, ARID4B, MRPL1, SCGN,
IPO13, PRICKLE3, TLE3, DRG1, TMEM87A, ZNF609, TADA2B, ERBB3, INPP5K, CAPZA2, NPHP1, RTF2, CDK5R2, MYO19, MPP1, KCNN2, RAB11A, GFPT1, TXNDC16, TBC1D17, MORN2, LPCAT1, CARD19, HEBP1, MCM6,
MORN4, SRSF4, TEPSIN, SNU13, FKBP3, B4GALT3, PPAN, DNAJC4, C1orf159, ZNF549, WDR77, ODF2, GUF1, STAT3, SAC3D1, DLG2, TMEM63A, WARS2, HGH1, SCRN2, SP9, MFSD11, EIF2S2, FAM111B, SH3BGRL2,
TMEM42, FBXL8, RETSAT, SLC25A25, MAP1A, CTU1, SYCE3, USP14, AP1S1, SNRPE, LSM1, MCM7, POLQ, CAMKK1, STOML1, SLK, ARPC5L, HSBP1, OSBPL11, STRN, RAB14, TAFA2, FMO4, ISG20L2, DSTYK,
MRPS24, KCTD9, COQ9, SLC4A7, C6orf62, HAVCR2, RPLP1, SENP5, ERGIC1, VPS26A, NDUFS8, ZFAND2A, CPAP, CLN6, INTS3, RPL23A, HMGCS1, KLF5, SLC25A13, OSTC, RPS6, IRF3, METTL17, TUT4, MAP3K8,
MRPL20, SLC41A1, GLA, ERI1, ZNF184, XRCC2, DGAT1, NXPH1, CCDC167, IL5RA, SLX9, EIF4G1, FAM220A, GGNBP2, CLCN4, ARSK, HDAC5, C1orf116, NBEAL1, BLVRA, RANBP3, TIMM22, ACTN1, DEXI, LUC7L,
CSPP1, PPWD1, ZFP14, STC2, STAM2, HOXA1, VRK1, KANTR, WDR33, SSU72, VPS26B, NOP14, IGF2BP3, RBM6, ATXN7L3, FRAT2, PSME3IP1, HSD17B6, SCP2, POLR2E, GINS3, APC2, GNB2, SCAMP5, SIX1,
GSTM2, DNAJB1, C15orf40, ARSF, STRAP, RREB1, GPAA1, PSMD9, LZTR1, BORCS7, SLC12A4, RASSF1, TMEM223, TTYH3, MNMIP1, PCYOX1, PTCD1, DTWD2, FRS3, EIF3H, STIMATE, OCC1, COQ7, WDR18, TRAPPC3,
LAMP3, TMEM69, HNRNPA1, CLIC3, OSBPL9, CCDC102B, AP2M1, TSPAN33, MFF, ANKRD24, CHCHD7, RAB39A, PLXNC1, NUAK2, CEP55, GANAB, PITPNB, ZNF426, BSDC1, FCF1, RNASEH1, MRPL33, AP2B1, NUSAP1, KLHDC10,
STAMBP, TSACC, BLZF1, TRIM67, PRUNE1, RHEBL1, TFEB, DCTN3, DENND4A, SYF2, PDHX, PARN, GBA2, TRA2B, CAMK2D, NUDT13, CSRNP3, PINX1, RPL31, TPRA1, TRIP4, LRRCC1, STK38, TRIM69, CUL4B,
AHCYL2, FTCD, DMAP1, DNAH9, POLR2J, KPTN, PPHLN1, FAM133A, DLGAP5, PRPF40A, CDCA7, IDH3G, GPC2, ARMC1, NDUFA11, AFG2B, POC1B, PARG, PITPNC1, HSP90B1, TCF12, DISP2, ALAD, GNPDA2, FBXO22,
PRPF40B, MRTFA, FAM222B, TMEM256-PLSCR3, RXRB, MAPK11, PTCH2, YIPF4, COX10, GALNT2, NCAPD2, PRPF38B, PHF19, ULK3, TIMM10B, C4orf36, KLHL25, ZNF69, SUOX, MROH1, TADA1, MRPL43, NSUN5, CCDC157, STK32C,
TMPO, TEX10, POC1A, TRUB1, NACC1, DDIT3, ZNF438, NFATC3, SLC12A9, SUCO, B3GALNT2, GSTZ1, AGFG1, C17orf75, SRI, RBM34, STK35, PYCR2, FBXO34, IL5, SMARCA5, MRPS2, NABP1, PRRC2A, MTFMT,
MTHFD2L, COX7A2L, IARS1, S100A11, ZFYVE27, IFI6, UROD, PNPLA3, NDUFC2, HAUS8, ARL13B, ANKMY1, HLA-DPB1, PCSK4, BCL10, FOS, NOP2, TUFM, CCDC92, POFUT4, RNF19B, DIDO1, DNAAF10, MYCBP2, RAG1,
BCKDHA, CCDC89, URI1, STX5, CLDN11, HNRNPH1, SLC71A3P, CENPI, NPPB, PLAC1, EIF3K, TTC3, MISFA, JAGN1, SRP19, CAVIN2, EFCAB7, EFCAB11, ERAP1, LEO1, RALGDS, ZNF608, AKIP1, SPC24, MATCAP1,
NHLRC1, THBS4, CCNE2, DHRS1, CDK13, HACL1, DYNC2I1, SNRPD1, SLC2A11, TMBIM6, TF, RIT1, MIA3, ZCRB1, EMG1, TMED2, MED15, SUCLG1, MRM3, RAB1A, YTHDF1, ZNF181, NUP93, CALCOCO2, TXLNA,
SETD9, ATP10B, HEATR3, CCT4, SHKBP1, PER3, MRPS28, OSBPL8, MED20, GCA, KCNIP2, KIAA1958, SDCBP2, TCF19, FADS3, RPL34, KRI1, ZNF770, SETDB2, FOXO6, MTCP1, RPN2, PAQR4, PPP2CA, WDR83,
BBC3, PHGDH, ABHD14A-ACY1, GTPBP4, ARHGAP45, STX8, UTP15, ACSL3, DNAAF6, MAP2K1, ZBTB20, KIN, HOXA7, SMS, MARK3, GLCCI1, UBIAD1, RGS9, DNAJC27, APOA2, MAML3, TAFAZZIN, HSD11B1L, SLC5A6, NOMO2,
EHBP1, EIF2A, NUCB1, RNF167, ORC3, CCDC28A, MUC1, ARFGEF2, PC, HYLS1, LRRC74B, OBI1, ZNF860, GDF15, GNPAT, RALB, YWHAQ, UBL3, PHKG2, LARGE1, KMT5A, ALG3, CHST15, ARHGEF25, PIGB,
ELMOD2, KCNAB1, MICU1, KIAA0319, IER5, PPP2R5A, UBQLN4, PDCD6, SIRT1, DHX9, EEA1, NDUFA8, TANC1, TAF1, MKRN1, MRPL11, PTPRN, CKB, R3HDM1, EPB41L4B, SEC13, LIN54, TTC21B, C1GALT1, EEF2,
ASB7, CLASP1, GMFB, EAPP, CCNT1, EXTL1, SOD1, UNG, PICALM, GFM1, DIXDC1, MRPL37, PLPP6, MN1, TOMM40L, ATP5ME, MTHFD1, TRIM9, ZNF519, NDUFB10, ME2, POLL, URB1, ZNF540, LMBRD1,
DCLRE1C, NUP58, EEF1B2, ATM, TXNDC12, NEU1, MED7, CPNE1, TMEM209, EIF4G2, B3GAT3, TM9SF1, PXDC1, EIF5A2, CSNK1G3, TPRKB, KLHDC3, FAM162A, HUWE1, CBLC, TAX1BP3, RNF43, BEST1, NFYA, ZFYVE26,
ARPC2, DNAAF4, RPP30, SUPT7L, SLC25A28, PHOSPHO1, YIPF6, LRTOMT, MRNIP, FSD1, PDIA5, ZNF337, MTM1, DHRS2, PPP1R3C, MPZL1, ACOX3, VPS51, GXYLT1, PDCD6IP, RPS3, MRS2, DUSP16, RRN3, CALM1,
RLN1, ZCCHC2, GHITM, TMEM62, KIF5B, TRADD, RAB5IF, GLE1, SOX12, TKFC, LDHA, TAS1R1, ACAT2, IFT74, AFF1, KLF15, PLIN3, CLASP2, RSBN1L, BBIP1, MBTPS2, NUDT22, GTPBP1, EDF1, SRF,
DCTN1, ZNF839, SLC35A2, ZNF133, MTR, HJURP, STRIP1, ZDHHC9, MTMR9, ELOA, DYRK1B, ZNF771, CFAP119, RBL2, LRRC8D, MLYCD, CPSF1, MAD1L1, FTL, ZBTB48, EEF1AKMT3, ZNF268, TXLNG, QTRT1, TCHP,
SPRY4, DIAPH1, ASCC2, ABRACL, NAPB, SPCS1, MRM2, ZNF653, DPH7, ABCB1, ATP5MC1, ZBTB10, C1QTNF6, KAZN, RPS9, CKS2, NUDT3, ZBTB49, TTC7A, PCYT1A, CHPF, FMC1, H2AZ1, TDG, ARMC8,
TRMT112, EIF3J, CASKIN2, LZTS3, BLOC1S4, CCDC71, L2HGDH, MRPS21, ZNF263, CENPK, TRIM35, PIP5K1C, HS3ST1, HEATR5A, ANP32A, SCRT1, AK2, ZNF799, EEF1E1, CFAP99, FBXO25, WDR47, EPOR, EXOC4, USP40,
AKR1B1, TTC19, HLA-C, ALDH18A1, MID1IP1, RAB6A, MCFD2, HDAC2, AK1, ACTA2, RBM19, MRPL48, DBT, KPNA4, PKMYT1, RPS13, CORO7, ARMC2, LSM6, PLOD2, FGF22, PCDH10, RPL7A, ZFP1, LZIC,
KLRG1, LAMP1, ZNF213, LAMTOR1, CCNL1, SLC30A9, SYNGR4, GPN1, KBTBD4, MCM3AP, MRPL57, GDPD5, HIF3A, ZNF395, UPF3B, MAP3K20, THPO, GTPBP6, NEIL3, TTC32, MAGOH, POMP, PIP5KL1, CNNM3, FAM53C,
CYP20A1, ZSCAN20, TMEM179B, GABPB1, CRK, DHX8, SFT2D2, MEGF8, TTLL1, RPS6KB2, ANXA4, LDLR, GATAD2B, GATD3B, MAPK8IP1, MAPKBP1, HSD17B10, SUMF1, ATAD2, BRAF, PHF23, LRRC45, ARL5B, SCML1, DDO,
AARS2, ZNF182, PABIR3, FLRT3, LYRM2, ARMH1, DNAJC12, BPNT1, MMACHC, CCDC28A-AS1, EBAG9, EGLN2, SPRYD4, LSM4, DBNL, GTF3C1, PHB1, PDE12, ABHD18, TCAF1, TXNIP, NCAPG2, COG1, KNTC1, GOLGA3,
RSL24D1, MGAT1, ACACB, HS3ST3B1, TBC1D19, RAB4A, GRM2, RBM23, TTC39C, MED8, CACNG2, NAT9, EFHC1, EEF1E1-BLOC1S5, DYNLT2B, COX7C, GTF2H4, EFHD1, RABGAP1, SUN1, PTPN11, HOOK2, KLHL24, MNT, LETMD1,
PHB2, SHPK, GRHL1, SNORC, OSCP1, MPC2, NUCB2, DHX33, ING1, ZNF737, BRD10, LRATD1, FKBP8, CYP39A1, WDCP, PPP1R3E, SLC39A14, C12orf60, PIGM, SIRT2, PLAG1, ERF, CRAMP1, RPS21, STARD3NL,
EXTL2, EOGT, SSX2IP, ZNF486, ANKRD40CL, NUDT5, RBBP4, METTL25, RNF41, CARD9, LRRC47, STYXL1, MSRB1, SSBP1, ZNF513, ALG11, SOD2, CRADD, POLM, ARX, KCNB1, ANKRD39, KDM1B, ALG14, ARFRP1,
CPLX2, SGO2, BMP6, H4C1, GABPB2, OPA1, RBM10, RAD50, H2BC21, KDM2A, HFM1, ARPP19, BRD2, SUCLG2, PARK7, NBPF3, CFAP184, C19orf53, FBXO46, MRPL18, HYDIN, WDR35, AHR, POLR3C, EIF3B,
POP1, LMO4, STAG1, CREBL2, XPA, RPAP2, RCAN1, GSTO2, FMNL2, COX16, PDLIM7, HLA-F, ACYP1, SLC1A5, BSX, ELF3, APOA1, NOP16, MRPL22, GTF2B, FBXL13, TXN2, HARS1, PMEL, ALDH9A1,
MPPE1, ITFG2, TTLL6, EVI5, AGBL5, SPINT2, BCL2L11, DSN1, CTH, LMAN2, NOL4, TPM4, H2BC26, RGMA, MINK1, SLC25A4, TDRKH, DDX18, IBA57, ZNF331, AKAP3, ZMYM4, BRI3, EMC1, RRP1B,
UNC13A, VPS36, SERP1, UQCRC2, PHYH, SKA1, PRELID2, MDM4, FOXRED1, TRMT5, NR1D1, MSH6, HDAC8, ZNF714, RALGAPA2, GCC2, HMGCL, TOGARAM1, SMAD2, RMDN3, SNUPN, SLC25A17, SIGIRR, HEATR1, DHDH,
UBE2Q1, ZNF343, ZBTB45, TMEM94, VPS53, DHX15, SNF8, POC1B-GALNT4, RPUSD4, XRCC6, HIRA, SC5D, CNOT7, RAB29, EIF1AX, KLHL23, CSTF1, NUDT17, HAUS7, SUV39H2, POU2F1, RABIF, EML4, GADD45A, SANBR,
NR1D2, PRDM2, POLR3F, E2F2, H3C1, PPP1R1B, CORO7-PAM16, GNAI2, FBXO4, F8, CIAO1, RHOC, ZNF292, TRAIP, EXOC3L1, CALM3, CCAR1, TNIP1, TMEM184A, MYBL1, MRPS5, TAF9, PLEKHH3, DUS2, SRRM5,
SLC12A6, ZC3H18, RSF1, MCOLN1, PTAR1, TOLLIP, B4GALT2, ACSL1, SRRD, PDCD2L, MRPS23, SIK2, ZNF491, EXD2, ODF2L, UGP2, RBM15, RPSA, ENTPD7, TMEM127, EP300, CFAP298-TCP10L, SARNP, CD2BP2, TMEM33,
ZSCAN26, ATP5PD, NDUFAF7, COX17, ORAI3, POLR3K, ZNF627, TSLIG3C, MLF1, PAAF1, HPF1, DIS3, TMEM161A, ZBED11, ASB6, ZCCHC12, MBD5, UTP11, NDOR1, AATF, TAOK2, PPP6R1, CIAPIN1, PFN4, TUBG1,
TAF5L, IFNAR1, SLC19A2, RBFOX2, MCM10, ZCCHC9, CEP57, KCNH2, COA4, PAIP2B, WWP2, USP15, DNAJB11, RTRAF, SEL1L, SDF2L1, BCDIN3D, SDC2, BTN3A2, CDADC1, ANGEL1, ETV4, ULBP3, ALDH4A1, KATNIP,
MTX2, UQCRC1, SOWAHC, RPGR, HELB, SEPTIN11, RTP4, TRAFD1, NSMF, PROSER1, TOR3A, GOLGA8A, VCPIP1, SLC9A5, ATR, ATOSA, GORASP2, TBX6, FAM47E, ITPKA, LIN37, SMG1, UBE2I, GTF2E2, TBC1D10A,
SV2A, NDUFC2-KCTD14, FAM186A, UBC, PAIP2, FAM185A, FRMD5, ZNF23, SCYL2, WDR5B, TJAP1, ARHGEF1, NMT1, RFC3, SH2D7, ZNF250, RECQL, CFAP68, BNIP2, WDR19, ASDURF, DEF8, CNIH2, NDUFV1, SLX4IP,
DDA1, L3MBTL2, ADAP1, BOD1L1, ZBTB18, CENPW, PCIF1, KCTD7, TMEM134, DPH2, MACROH2A1, RC3H1, ZNF586, RNASEK, KIF16B, SMIM29, LRIG2, IKBKG, MAGOHB, PPP1R2, INKA1, CEP104, MICOS13, FGGY, OTUD3,
GRK4, RABAC1, UBE2F-SCLY, LMLN, SCFD1, TMEM248, SERAC1, RPRD1A, TAF7, LIX1L, TIMM23, RPL37A, TBL3, UCHL5, HEXIM2, ISLR2, DUS3L, ATP6V1A, FEM1B, PTBP1, MXRA8, ZCCHC4, POLD1, SCOC, GPHRB,
TICRR, DUSP7, ZNF692, C1QBP, FIS1, CHRNA4, STK11IP, KCNK12, MAP1LC3B2, UBFD1, FAM177A1, CAP1, ALKBH6, CAPS2, JPT2, KRCC1, GABARAPL1, NCBP1, CRIPAK, IARS2, DCAF13, WBP1, CYP4F12, RPL38, LIMA1,
NFATC2IP, PANK1, NAA20, PBX1, RUNX3, EID1, PRR15, PTPN23, SLC12A1, SYNCRIP, CCHCR1, LYRM4, BCL9L, WNT9B, KPNA3, MOGAT1, PARP11, SH2D5, WEE1, SPTLC2, MET, TFPT, PGRMC2, CYLD, ALKBH7,
NAA60, ABHD14B, GPC1, CHD8, ZNF493, ABCC4, DCAF16, KRR1, OSBPL3, TXNDC17, DKC1, TMEM123, GID4, MSANTD4, DAB2IP, ATRIP, FMN1, NKIRAS2, MLH1, ANKRD54, ISY1, GLMN, ERCC2, ST3GAL4, CELA2B,
RGS5, DAGLB, TRIP12, CCNI, DYNLT3, SNX4, PAXIP1, GASK1B, CD247, ATAD3B, SNAI2, CRISPLD2, NDUFAF8, UEVLD, CTDSP1, GPR158, MNAT1, POLR2I, XRCC4, ABHD5, TTPAL, RBM7, PPP3R1, PCSK7, RASGEF1B,
FAM193A, CCDC171, SMYD4, FBRS, ANO10, NR3C1, DPP3, RPL36AL, ATP6V1E2, GNPTAB, EFTUD2, PRIMPOL, LIPT1, TC2N, TMEM217, SCYL3, PPT2, CHAMP1, SAMD4B, UBN2, OTUB1, DYRK3, POP4, SIGLECL1, DNAJC11,
ST3GAL3, PTPRA, CRLS1, TMT1A, DLG3, CACYBP, SNRPF, TMPRSS9, PTEN, ERG28, ZNF589, RBM18, ZNF140, LRR1, PBX3, ZSWIM8, TTC23, ZC3H15, BAMBI, TMEM198, FIP1L1, CARD8, SERINC4, DDX47, ALG5,
PCYT2, PSMD6, LHFPL4, ZNF788P, PPP2R2D, PIGT, GINS4, ZNF14, AZIN2, TMEM237, PLEKHH2, STT3B, UQCC6, CD70, CDC50A, PSMF1, PPP2R1A, SACK1E, GLYCTK, MBOAT2, TRIM45, TCP11L1, RAD17, TCEA2, TTBK2,
PDIA6, ZNF138, S100A10, HOXC10, DPP9, SYCE2, WDR44, TMUB1, PIP5K1A, BRCA2, MBD3, CYB5B, CCDC134, PPP1R21, AKIRIN1, SOS1, TZMP1, AFAP1L2, DDX41, TBC1D12, RNF168, RWDD4, SMARCC2, KHDC4, NAGPA,
HLA-DMA, PRPF18, CYP51A1, NRGN, PDE8A, DNAJB9, FICD, ADCK5, XBP1, SARAF, IGHMBP2, NDUFAB1, ZNF91, LRRC49, TOP3B, NCDN, PUM2, DLG1, ZNF385A, LYSMD3, TUBB2A, GATAD2A, FAM187A, IPO9, CSNK2B,
TXNDC15, ADRM1, BUD13, METTL25B, NAXD, TIGD5, RAB27A, POLE4, CFAP57, ZNF397, ACBD7, SRGAP2, TUBGCP5, SCAMP1, THUMPD2, RPH3A, HSPA4, LMAN1, RPL39L, RAB5C, DIABLO, NAV2, DNAJC28, ZNF510, SLC16A3,
CENPN, STPG1, BNIP3L, CUEDC1, ZDHHC13, DTYMK, ATG4B, TSN, GTPBP2, PHPT1, CREM, SCAMP3, VWC2L, JMJD4, CD163L1, COPZ1, CYP19A1, GJB1, DUSP23, KGD4, LRP6, CACNA1G, FAS, PRADC1, WIZ,
RFT1, KIF6, ABHD16A, CYP4F3, ATP5IF1, SLC31A2, RALBP1, DDRGK1, LIAT1, PCYOX1L, SEC23IP, GIPC2, RRAGC, FBXL5, HNRNPM, CWC15, PPIE, WRAP73, PDP1, PLEKHM1, UBE2L6, SLC43A2, ANKRD13A, CEP76, FIBP,
FOXK2, ADSL, STX7, DDX42, FRG1, EDRF1, EIF3L, MVB12A, CTU2, KDSR, USE1, SF3A3, SPEG, LSM8, GNA11, EMC3, CIRSR, SLC38A6, DDX50, ZNF90, CABYR, GEMIN8, DYNC1LI1, BLTP1, ARL2BP,
WBP11, TSPAN31, PLIN5, IWS1, MCMBP, CHTOP, LEKR1, SFXN2, HEXA, SVOP, TSG101, ATXN3, RNASEK-C17orf49, PDK3, FDX2, RPL22, MFSD8, INTS1, SCD, C3, GTF2A1, ZNF561, HSP90AB1, TRDMT1, BZW2
